Relations of Saccharomyces cerevisiae ALG3 in curated interaction databases, through Pathway Commons

ALG3 interacts with ESS1 (IntAct) [PMID 16554755]; MED8 (IntAct/BioGRID) [PMID 16554755]; SSA1 (IntAct) [PMID 19536198].